# extrinsic apoptotic signaling pathway via death domain receptors

Organism: Macaca mulatta
Source: Gene Ontology annotations
Aspect: biological process
Evidence codes: IBA biological aspect of ancestor; IEA electronic annotation

The series of molecular signals in which a signal is conveyed from the cell surface to trigger the apoptotic death of a cell. The pathway starts with a ligand binding to a death domain receptor on the cell surface, and ends when the execution phase of apoptosis is triggered.

Genes annotated directly (5):
- CASP8AP2 (caspase 8 associated protein 2): involved in, IEA; IBA
- CFLAR (CASP8 and FADD like apoptosis regulator): involved in, IBA
- DEDD2 (death effector domain containing 2): involved in, IBA; IEA
- FASLG (Fas ligand): involved in, IBA; IEA
- TNF (tumor necrosis factor): involved in, IEA; IBA

Genes annotated directly: involved in, IEA (10):
CASP8, MOAP1, A0A1D5QE29, GABARAP, DAB2IP, DDX3X, TRADD, DDX47, FADD, DELE1

Further genes annotated to more specific terms (3):
TNFRSF10B, TNFSF10, TNFRSF10A

Identifier: GO:0008625
Synonyms: induction of apoptosis via death receptors
Parent terms: is a extrinsic apoptotic signaling pathway
Child terms with annotated genes: TRAIL-activated apoptotic signaling pathway (6)
